# sperm flagellum

Organism: Gallus gallus
Source: Gene Ontology annotations
Aspect: cellular component
Evidence codes: IBA biological aspect of ancestor; IEA electronic annotation; ISS sequence or structural similarity

A microtubule-based flagellum (or cilium) that is part of a sperm, a mature male germ cell that develops from a spermatid.

Genes annotated directly (4):
- CFAP45 (cilia and flagella associated protein 45): is active in, IEA | located in, IEA
- CFAP65 (cilia and flagella associated protein 65): is active in, IBA | located in, IEA; ISS
- ODF2 (outer dense fiber of sperm tails 2): located in, ISS
- SPACA9 (sperm acrosome associated 9): is active in, IBA; IEA

Genes annotated directly: is active in, IEA (16):
CFAP161 CFAP57 CFAP68 CFAP77 CIMIP2C DUSP3 EFHB EFHC2 ENKUR NME7 PIERCE1 RIBC2 SPMIP6 TEKT2 TENT5C TSSK3

Genes annotated directly: located in, IEA (38):
- ADGB (androglobin)
- AK2 (adenylate kinase 2)
- ATP1A1 (ATPase Na+/K+ transporting subunit alpha 1)
- ATP1B1 (ATPase Na+/K+ transporting subunit beta 1)
- ATP1B3 (ATPase Na+/K+ transporting subunit beta 3)
- ATP2B4 (ATPase plasma membrane Ca2+ transporting 4)
- CCDC146 (coiled-coil domain containing 146)
- CFAP221 (cilia and flagella associated protein 221)
- CFAP58 (cilia and flagella associated protein 58)
- CUL3 (cullin 3)
- DNAH10 (dynein axonemal heavy chain 10)
- DNAH12 (dynein, axonemal, heavy chain 12)
- DNAH17 (dynein axonemal heavy chain 17)
- DNAH3 (dynein axonemal heavy chain 3)
- DNAH7 (dynein axonemal heavy chain 7)
- DNAH9 (dynein axonemal heavy chain 9)
- DNAI1 (dynein axonemal intermediate chain 1)
- DNAJB13 (DnaJ heat shock protein family (Hsp40) member B13)
- DNALI1 (dynein axonemal light intermediate chain 1)
- DRC3 (dynein regulatory complex subunit 3)
- EFCAB1 (EF-hand calcium binding domain 1)
- HVCN1 (hydrogen voltage gated channel 1)
- IFT27 (intraflagellar transport 27)
- IQUB (IQ motif and ubiquitin domain containing)
- KCNU1 (potassium calcium-activated channel subfamily U member 1)
- KIF9 (kinesin family member 9)
- LRRC23 (leucine rich repeat containing 23)
- LRRC46 (leucine rich repeat containing 46)
- MNS1 (meiosis specific nuclear structural 1)
- MORN5 (MORN repeat containing 5)
- NME5 (NME/NM23 family member 5)
- SLIRP (SRA stem-loop interacting RNA binding protein)
- SPAG16 (sperm associated antigen 16)
- SPEF2 (sperm flagellar 2)
- TCTE1 (t-complex-associated-testis-expressed 1)
- TCTEX1D4 (Tctex1 domain containing 4)
- WBP2NL (WBP2 N-terminal like)
- ZMYND12 (zinc finger MYND-type containing 12)

Genes annotated directly: is active in, IBA (5):
- CFAP20 (cilia and flagella associated protein 20)
- DNAH8 (dynein axonemal heavy chain 8)
- ODF1 (outer dense fiber of sperm tails 1)
- SAXO2 (stabilizer of axonemal microtubules 2)
- TCP11 (t-complex 11)

Genes annotated directly: is active in, IBA | located in, IEA (10):
ABHD2, CFAP61, IQCG, MAFIP, A0A8V0YN14, GAS8, DNAH1, TTC29, RSPH1, TEKT5

Further genes annotated to more specific terms (30):
RHO, SLC26A8, SQSTM1, CCDC34, TUBB3, SEPTIN2, SEPTIN14, HYAL3, SEPTIN6, SPATA7, IFT172, VPS13A, PFKM, TUBB1, KIF2A, SLC9A3R1, AK7, SLC26A3, CALM1, NME8, TOMM20, CFAP69, HSPD1, LOC428417, LDHA,
SEPTIN7, IFT81, UNC119B, EFCAB2, TSGA10

Identifier: GO:0036126
Synonyms: sperm cilium; sperm tail
Parent terms: is a 9+2 motile cilium
Child terms with annotated genes: sperm fibrous sheath (2); sperm midpiece (36); sperm annulus (7); sperm principal piece (26); sperm end piece (13)
